Organism: Homo sapiens
Source: Orphanet rare diseases and associated genes

Associated genes (2):
- SMN1 (survival of motor neuron 1, telomeric): disease-causing germline mutation(s), PMID:20301526
- SMN2 (survival of motor neuron 2, centromeric): modifying germline mutation, PMID:20301526

Disease: Proximal spinal muscular atrophy type 4
A rare genetic motor neuron disorder characterized by degeneration of alpha motor neurons in the spinal cord and lower brainstem. Proximal spinal muscular atrophy (SMA) type 4 is a rare subtype which manifests after 18 years of age with mild proximal muscle weakness.
Identifier: ORPHA:83420
Parent terms: is a Proximal spinal muscular atrophy
